Polychlorinated Biphenyls
Homo sapiens, Harmonizome dataset CTD Gene-Chemical Interactions

Link: http://ctdbase.org/detail.go?type=chem&acc=D011078
Set type: chemical
Association: gene-chemical associations by manual literature curation
Measurement: association by literature curation

Genes (43):
GABRG2 IKBKB PEBP1 GABRA1 SULT1B1 CYP1A2 TOP2A RAF1 UROD AHR AR CHUK TP53 KRAS IYD MDM4 KEAP1 TTR NQO1 ALB TSHB AKT1 CYP3A4 HSPD1 SULT1A1
CYP1A1 MTOR VDAC2 HMOX1 NECAP1 NR3C1 SULT1E1 EPHX1 ESR1 GABRB2 UGT1A1 SERPINA7 NFE2L2 P4HB TUBB2B UGT1A6 SULT2A1 GSK3B
